Organism: Gallus gallus
Source: Gene Ontology annotations
Aspect: biological process
Evidence codes: IEA electronic annotation

Genes annotated directly (1):
- GLTSCR2 (glioma tumor suppressor candidate region gene 2): involved in, IEA

GO term: positive regulation of protein K63-linked deubiquitination
Any process that activates or increases the frequency, rate or extent of protein K63-linked deubiquitination.
Identifier: GO:1903006
Synonyms: up regulation of protein K63-linked deubiquitination; up-regulation of protein K63-linked deubiquitination; upregulation of protein K63-linked deubiquitination
Parent terms: is a positive regulation of protein deubiquitination; is a regulation of protein K63-linked deubiquitination
Regulates: positively regulates protein K63-linked deubiquitination
